GO term: purine-containing compound metabolic process
Species: Macaca mulatta
Database: Gene Ontology annotations
Description: The chemical reactions and pathways involving a purine-containing compound, i.e. any compound that contains purine or a formal derivative thereof.
Identifier: GO:0072521
Synonyms: purine and derivative metabolic process; purine-containing compound metabolism
Parent terms: is a metabolic process
Child terms with annotated genes: purine nucleobase metabolic process (15); purine nucleotide metabolic process (256); acyl-CoA metabolic process (69); coenzyme A metabolic process (13); purine nucleoside bisphosphate metabolic process (11); purine nucleoside metabolic process (30); urate metabolic process (9); purine-containing compound biosynthetic process (159); purine-containing compound catabolic process (84)
Aspect: biological process
Further genes annotated only to more specific terms: 365
Evidence codes: IEA electronic annotation

Genes annotated directly (1):
- GART (phosphoribosylglycinamide formyltransferase, phosphoribosylglycinamide synthetase, phosphoribosylaminoimidazole synthetase): involved in, IEA
